Phenotype: decreased nucleosome-dependent ATPase activity
Species: Schizosaccharomyces pombe
Database: PomBase single-locus phenotype annotations
Description: A molecular function phenotype in which the observed rate of nucleosome-dependent ATPase activity is decreased.
Identifier: FYPO:0007722
Synonyms: reduced nucleosome-dependent ATPase activity
Parent terms: is a abnormal nucleosome-dependent ATPase activity

Genes whose perturbation gives this phenotype (1):
- hrp3 (CHD family chromatin remodeller Hrp3): hrp3-deltaSLIDE (partial_amino_acid_deletion, Not assayed or wild type, Enzyme assay data) PMID:33670267; hrp3-deltaSANT (partial_amino_acid_deletion, Not assayed or wild type, Enzyme assay data) PMID:33670267; hrp3-deltachromo (partial_amino_acid_deletion, Not assayed or wild type, Enzyme assay data) PMID:33670267; 1 more
